Organism: Mus musculus
Source: miEAA, GO Annotations indirect mature

microRNAs (11):
- mmu-miR-669f-3p
- mmu-miR-34b-5p
- mmu-miR-467f
- mmu-miR-136-5p
- mmu-miR-692
- mmu-miR-466f-3p
- mmu-miR-568
- mmu-miR-340-5p
- mmu-miR-466h-3p
- mmu-miR-24-3p
- mmu-miR-181a-5p

microRNA set: negative regulation of protein targeting to membrane (GO:0090315)
